Disease: autosomal recessive intellectual developmental disorder 45
Species: Xenopus laevis
Database: Alliance of Genome Resources disease annotations
Description: An autosomal recessive intellectual developmental disorder that has material basis in homozygous mutation in the FBXO31 gene on chromosome 16q24.
Identifier: DOID:0081209
Synonyms: FBXO31-RELATED CONDITION; INTELLECTUAL DISABILITY, AUTOSOMAL RECESSIVE 45; mental retardation, autosomal recessive 45; MRT45
Parent terms: is a autosomal recessive intellectual developmental disorder
Evidence codes: IEA electronic annotation

Associated genes (2):
- fbxo31.L (F-box protein 31 L homeolog): implicated via orthology, IEA based on FBXO31 (Hsa)
- fbxo31.S (F-box protein 31 S homeolog): implicated via orthology, IEA based on FBXO31 (Hsa)
